# histone acetyltransferase complex (GO:0000123)

Organism: Saccharomyces cerevisiae
Source: YeastEnrichr library GO Cellular Component 2018
Set type: genes annotated to a Gene Ontology cellular component

Genes (12):
- HIF1 (Hif1p)
- ELP2 (Elongator subunit ELP2)
- HAT2 (Hat2p)
- ESA1 (NuA4 histone acetyltransferase complex catalytic subunit ESA1)
- SAS3 (histone acetyltransferase)
- EAF7 (Eaf7p)
- ELP4 (Elongator subunit ELP4)
- SAS2 (histone acetyltransferase)
- SWC4 (Swc4p)
- EAF3 (Eaf3p)
- HAT1 (histone acetyltransferase catalytic subunit HAT1)
- EAF1 (Eaf1p)
